# Viral_Zekri08_28genes

Organism: Homo sapiens
Source: GeneSigDB
Tissue: Viral
Study organism: Human
Platform: Custom cDNA Array
Source paper: PMID 18959789, Table51

Table 5: Up regulated gene symbols and related pathway.

Genes (16):
- ADORA1 (adenosine A1 receptor)
- BMP8A (bone morphogenetic protein 8a)
- CBLB (Cbl proto-oncogene B)
- CDC23 (cell division cycle 23)
- CDK7 (cyclin dependent kinase 7)
- EPB41L2 (erythrocyte membrane protein band 4.1 like 2)
- FGFR1 (fibroblast growth factor receptor 1)
- LAMA3 (laminin subunit alpha 3)
- NOTCH4 (notch receptor 4)
- PPP3R1 (protein phosphatase 3 regulatory subunit B, alpha)
- RXRA (retinoid X receptor alpha)
- SERPINA5 (serpin family A member 5)
- SMAD6 (SMAD family member 6)
- SYK (spleen associated tyrosine kinase)
- TAPBP (TAP binding protein)
- TNFSF13B (TNF superfamily member 13b)
